Gene list: Sarcoma
Species: Homo sapiens
Database: Enrichr library Jensen DISEASES
Set type: genes associated with a disease
Resource: http://diseases.jensenlab.org/

Genes (33):
- MITF (melanocyte inducing transcription factor)
- CCNB3 (cyclin B3)
- STAG1 (STAG1 cohesin complex component)
- KIDINS220 (kinase D interacting substrate 220)
- HEATR3 (HEAT repeat containing 3)
- TNFRSF8 (TNF receptor superfamily member 8)
- PAX7 (paired box 7)
- CREB3L1 (cAMP responsive element binding protein 3 like 1)
- ZFPL1 (zinc finger protein like 1)
- SSX2B (SSX family member 2B)
- TAF15 (TATA-box binding protein associated factor 15)
- JAZF1 (JAZF zinc finger 1)
- TFE3 (transcription factor binding to IGHM enhancer 3)
- FLI1 (Fli-1 proto-oncogene, ETS transcription factor)
- RHD (Rh blood group D antigen)
- ITGAD (integrin subunit alpha D)
- MAML3 (mastermind like transcriptional coactivator 3)
- CREB3L2 (cAMP responsive element binding protein 3 like 2)
- NUTM2A (NUT family member 2A)
- MLANA (melan-A)
- MYOG (myogenin)
- ATF1 (activating transcription factor 1)
- DUX4L5 (double homeobox 4 like 5 (pseudogene))
- NUTM2B (NUT family member 2B)
- FLII (FLII actin remodeling protein)
- SS18 (SS18 subunit of BAF chromatin remodeling complex)
- PAX3 (paired box 3)
- NR4A3 (nuclear receptor subfamily 4 group A member 3)
- DUX4 (double homeobox 4)
- SSX1 (SSX family member 1)
- SH2D1B (SH2 domain containing 1B)
- GATD3 (glutamine amidotransferase class 1 domain containing 3)
- TSFM (Ts translation elongation factor, mitochondrial)
